Organism: Mus musculus
Source: ChIP-Atlas target genes
Method: ChIP-seq peaks within 1 kb of the transcription start site, averaged over public experiments; at most 1,000 genes are listed

Genes ranked by mean peak score (1000):
Ss18, Eapp, Kmt2a, Gtf3c5, Dot1l, Smc3, Ndufb1, Cpsf2, Lrp6, Krr1, Tti2, Chek1, Rdm1, Sf3b3, Cog4, Ndufc2, Tatdn3, Nsl1, Poldip3, Mtg1, Snrpb, Anp32e, H4c3, Bacc1, Raly,
Pank4, Sap130, Agk, H4c9, Rpl17, Rpl26, Cct4, Kat6a, Eed, Nploc4, Mcu, H4c14, Uqcrh, Lrrc41, Rpf1, Zfat, Rps7, Ints14, Atxn7l2, Rps15, Atp5mc2, Mrpl3, H4c11, Yeats4, Tank,
Grcc10, Myl12a, Cdk5rap1, Rps3a1, H4c12, Psmg3, Fam53c, Rpl5, Snrnp70, Cct5, Atpsckmt, Zfp868, Rbbp5, Prrc2a, Kat8, Cdc5l, Nol7, Rpl38, H4c18, Rpl29, Alyref2, Psip1, Tango6, Ptcd3, Polr1a,
Zwilch, Rpl4, Tex14, Rps10, Gtf3c6, Alkbh3, Srfbp1, Snx12, Rps6, Tefm, Urgcp, Rpl7l1, Mrpl39, Mbtps2, Rpl32, Fus, Trap1, Prmt2ip, Rps14, Dynlt2a2, Dynlt2a3, Fam149b, Ecd, Ckap2, Raf1,
Hdac2, Ccm2, Mrpl48, Crebzf, Ddx39b, Nol12, Srp68, Isca1, Ddx55, Ermardl2, Supt5, Rps28, Ndufa7, Slbp, Tcte3, Mtif2, Insig2, Rps17, Champ1, Mettl3, Ints12, Gstcd, Mlst8, Ywhae, H4c4,
Ermardl1, Eif3b, Rpl31, Rpl22, Nvl, Taf6, Cnpy4, Oga, Pcid2, Cul4a, Rpl13, Copg1, Rpl11, Rbm19, Iws1, Bzw1, Atp2c1, Lrpprc, Rala, Mrpl12, Tmco1, Pole4, Ube3b, Kctd10, Sfswap,
Rrp15, Pcif1, Eef1ece2, Eef1akmt4, Alg3, Ska3, Mrpl57, Gm33989, Ensa, Rpl27, H2ac24, Prdm9, Cct2, Nsfl1c, Rps20, Anapc7, Rps3, Tsr1, Sgsm2, Lrrc47, Tmem242, Dohh, Septin11, Sart1, Tep1,
Gadd45gip1, Atp13a1, Rps8, Hnrnpc, Rpl18a, Ptcd2, Mrps27, Spg7, Smg5, Fam133b, Ncapd2, Mrpl51, Vmac, Ndufa11, Kdm5a, Rhbdd3, Ewsr1, Rft1, Vwa8, Spg11, Eif3e, Selenof, Hs2st1, Heatr6, Pradc1,
Cct7, Gosr1, Ptpn2, Ddx59, Cmc2, Cenpn, Spdl1, Fundc2, Zfp866, Hnrnpm, Zranb2, Spc24, Naca, Dhx15, Eif3d, Rpl10a, C1qbp, Brk1, Sub1, Fam204a, Sin3b, Zfp433, Gm32687, Tada3, Arpc4,
Med1, Snrpe, Uhmk1, Btbd8, Kif5b, Sec62, Rpl7a, Ppp2r2a, Mrpl1, Med22, Flcn, Psmd12, Rabep1, Rack1, Cdk12, Ermard, Dhx9, H4c17, Rpn1, Rpl37, Tgds, Rps13, Zfp770, H4c6, Msl2,
Yae1d1, Rnpc3, Mrps35, Mettl16, 1110038F14Rik, Polr2a, Ercc6l2, Sphk2, Rpl18, Prkdc, Mcm4, Rpl35a, Iqcg, Uchl3, Fancl, Ncapg, Rpl15, Nkiras1, Dars1, Atf4, Rpn2, Nubp1, Mroh8, Eef1akmt2, Pum1,
Cdkal1, Taf1d, Bkgd, Rpsa, Rsrc2, Kntc1, Top3b, H4f16, Psmd5, Zkscan1, Zkscan8, Topors, Tzmp1, Denr, Mrpl21, Ighmbp2, Mettl25, Ccdc59, Taf15, Adprs, Rps19, Taf3, H3c6, Ncoa5, Pfdn4,
Asmt, Rita1, Ddx54, Mysm1, Arl6ip4, Snrpd1, Tbc1d14, Mrps28, Zfp119b, Tsen15, Rbm34, Rnps1, Rcc1, Stxbp4, Cox11, Nelfb, Ndst2, Uba6, Supt7l, Slc4a1ap, Pip5k1c, Epc1, Tex30, Dcaf15, Zfp119a,
Selenow, Rad1, Brix1, Rsl1d1, Zfp959, Sec22b, Smim30, Wdr36, Rps23, Pbrm1, Ppie, Rbl1, Nop53, Zzz3, AU041133, Rnf220, Nufip1, Gpalpp1, Zfp523, Mrfap1, Eif3a, Cse1l, Exosc8, Alg5, Mrpl15,
Ndufa10, Nop58, Ddx39a, Rps15a, Taco1, Vps52, Rps18, Rbm8a, Xrcc5, Rbx1, Hemk2, Zpbp, Eif2b5, Ndufs3, Kbtbd4, Phf7, Bap1, Gtf2a2, Sgf29, Ogfod1, Nudt21, Rpl8, Aars2, Fam98b, Arid4a,
Psmb4, Fignl1, Rpl6, Nnt, Slc25a26, Chrac1, Rpl35, Crk, Sdf4, B3galt6, Timeless, Phb2, Emg1, Polr3b, Rbm12, Cpne1, Micu2, Nmt1, Ssbp1, Eef1g, Noct, Ncoa4, Tigd5, Eef1d, Srd5a1,
Nsun2, Rpl37a, Mcm5, Rplp2, Tmem209, Ssmem1, Zcchc4, Maml1, Kansl1, Strip1, Cd2ap, Relb, Afg2a, Nudt6, AW549877, Farsa, Ddx1, Pes1, Rpl34-ps1, Rpl34, Psmb5, Cks2, Fnip1, H3f3b, Tmem260,
Zfp335, Aar2, Zfp219, Epc2, Wdr41, Fubp1, Dnajb4, Zmpste24, Ubac2, Srp19, Srp54c, Srp54b, Vps25, Psmg2, Cep76, Glcci1, Zc3hc1, Srek1ip1, Ppia, Cwc27, Coa8, Bag5, H4c8, Oxa1l, Wdr4,
Cul2, Anapc1, Qrich1, Srebf2, Rcc1l, Abhd10, Psmb7, Rbm39, Asxl2, Armc8, Rwdd1, Mia2, Thoc1, Luc7l, Rmi1, Hnrnpk, Mapk6, Rpl23, Eci1, Rrn3, Wdr77, Atp5pb, Bub3, Abl2, Acp2,
Rpl28, Atg101, Tial1, Pbld2, Hnrnph3, Dzip3, Cip2a, Eif3g, Bdp1, Ubn2, Washc4, Romo1, Nfs1, Atf7, Kctd3, Wdr43, Psmb1, Slc61a1, Hspa9, Rpl36, Naa25, Rps27a, Clhc1, Dtwd2, Timm44,
Ube2l3, Alg8, Otub1, Ube2v2, Trip11, Guf1, Stam, Eif2s1, Atp6v1d, Tcerg1, Dgcr8, Hspe1, Hspd1, Wdr74, Uspl1, Rmp64, Eif4e2, Polr3d, Luc7l2, Map1s, Kif15, 1110059G10Rik, Nsa2, Gfm2, Nfu1,
Micos10, Mrps7, Gga3, Snu13, Mcm6, Hnrnpa0, Rpl21, Ddx21, Rpl9, Lias, Rnf6, Dnaja3, Nmd3, Mrps18a, Srek1, Psmc6, Rpain, Psmb2, Srsf11, Dus3l, Rpl27a, Pcnp, Mtbp, Mrpl13, Uros,
Mphosph10, Mcee, Bccip, Tbck, Aimp1, Zfp638, Haus1, Lman1, Rnf26, Arid1a, Rps4x, Ndufb3, Hycc2, Drc8, Thumpd2, H4c2, Polr1g, Rsrc1, Xrra1, Spcs2, Ints7, Dtl, Cmss1, Exosc2, Zswim7,
Ttc19, Nop14, Grk4, Mms22l, Lin9, Mob1a, Tax1bp3, Emc6, Uba2, Gtf3c3, Ttc17, Ehmt1, Rps24, Wdr82, Zfp655, Mrpl58, Mrpl9, Erdr1x, Lsg1, Tomm20, Cyc1, Eif3h, Nrf1, Sf3a1, Ccdc157,
Tsc1, Cop1, Ankhd1, Styxl1, Mdh2, Sumf1, Taf4, Glo1, Amacr, Snrnp27, Dhx30, Zfp317, Ptdss1, Mterf3, Nfyc, Ran, Abraxas1, Puf60, Bcl2l13, Nsun4, Rpl24, BC005537, Rpl7, Med4, Anapc10,
Abce1, Trmt10c, U2surp, Med28, Etaa1, Dnajb12, Chchd1, Slc29a2, B230219D22Rik, Gatb, Rpl19, Ociad1, C87436, Gsta4, Zfp869, Immt, Tdp2, Stt3a, Acot13, Zfp668, Gtf2b, Usp21, Tomm22, Pprc1, Zfp143,
Actr8, Tspan4, Polr2l, Atad2, Tma16, Rbm14, Gm21992, Drg1, Ergic2, Thg1l, Srp54a, Ippk, H3c13, H2bc18, Gm4925, Emc4, Arl1, Btf3, Eif4e, Eefsec, Pfdn1, Usp37, Ppm1g, Cnot9, Golga3,
Ppil4, Nubpl, Dpy30, Arf1, Mrpl30, Mitd1, Rnf10, Brpf1, Pdcd2l, Parp2, Mbtps1, Hlcs, Opa1, Ogfod3, Hexd, Map2k2, Gtf2h2, Vac14, Hmgxb3, Cox7a2, Prpsap2, Mphosph9, Mtrfr, Scamp2, H1f2,
Marchf8, Atp5po, Commd2, Nprl3, Nudt1, Ube4b, Nup205, Atp5f1a, 2310057M21Rik, Trmt10a, Rps19bp1, Mttp, Peli1, Raver1, Mre11a, Ankrd49, Rbm25, Mapk1, Vdac2, Paxip1, Ipo7, Unk, Med7, Nifk, Sft2d3,
Utp4, Derpc, Chtf8, Cep63, Anapc13, Pex3, Adat2, Prpf3, Phkb, Palb2, Itfg1, Dctn5, Polr2m, Ilf2, Dcp1b, Tm9sf4, Taf2, Taf9, Rad17, Pigq, Ak6, Uqcrb, Ramacl, Fam227b, Dtwd1,
Iba57, Slc5a6, Atraid, Slc35e2, Nob1, Yrdc, 1110065P20Rik, Tyw3, Eef2, Cryz, Utp20, Mtmr2, Rabggta, Zbtb37, Sgo1, Cul5, Exosc10, Xpc, Lsm3, Trit1, Akap11, Ccdc57, Taf5, Ankrd13c, Tut1,
Vma12, Poldip2, Mcat, Ube2j2, Cox16, Tasor, C330018D20Rik, Txnl4a, Naa12, Psmd4, Tubd1, Rps6kb1, Tmem126b, Cenpe, Mrpl52, Zfp148, Lin7c, Alg1, Mnd1, Pum2, Samm50, Rmp24, 2310009B15Rik, Phf20, H2bc4,
H2ac6, Slirp, Nrp, Alkbh1, Trmo, H2ax, Tmem42, Proser1, Nhlrc3, Oip5, Nusap1, Tbc1d2, Cisd2, Usp34, Cltc, Kansl2, Edc4, Spns1, Stt3b, Tyw5, Maip1, Pelp1, Tor1aip2, Zcchc10, Dpy19l4,
Akap1, Rps12, Zdhhc13, Nars1, Upf3a, Serbp1, Tnrc6a, Lemd3, Dus4l, Cog5, Fntb, Khdc4, Cipc, Dnaaf10, Pno1, Lars2, Utp14b, Rfc4, Acsl3, Mrpl45, Hps5, Gtf2h1, Get3, Tarbp1, Fbxo33,
Spata17, Gpatch2, Bclaf1, Ncaph2, Lrch3, Lmf2, Hjurp, A730008H23Rik, Mrps11, Mrpl46, Cyb561d1, Phip, Atrnl1, Tmem268, Btf3l4, Ndufc1, Rad23b, Zfp706, Tsr3, Gnptg, Baz1b, Jtb, Tmem68, Tgs1, Kpna2,
Wdr70, Tmed9, Nucks1, Ccdc171, Mtdh, Cspp1, Cops5, Prrc2c, Phf5a, Aco2, Btaf1, Cfap298, Rps26, Plekhm3, Rab8a, Rptor, Ddost, Jagn1, Zmynd12, Ppcs, Zfp873, Pole2, Mrpl35, Tor1aip1, Parl,
Marcksl1, Rce1, Prkaa1, Cdan1, Trappc6b, Mrpl10, Lrrc46, Cars1, Ptpa, Crat, Nbn, Fam91a1, Kti12, Ercc6, Iqch, Ccnq, Aagab, Tab1, Tbrg4, Faf2, Pggt1b, Tas1r1, Nol9, Rps27rt, Rab13,
Hells, H3c7, Rexo1, Psmd11, Pibf1, Dis3, Bcas2, Ap3m1, Adk, Hnrnpa3, Cd2bp2, Zmat2, Acin1, 9130401M01Rik, Tmem87a, Ganc, Ube2b, Bzw2, Ankmy2, Slc35a3, Ubr5, Supv3l1, Prmt5, Mtf2, Rfwd3,
Nus1, Trappc4, Srsf6, Rps25, Derl1, Gpbp1, Rae1, Nup62, Necap1, Il4i1b, Atf5, Dmac2, Zfp809, Xpo4, Katnb1, Rpa2, Sdha, Ccdc127, Cpsf1, Zgrf1, Larp7, Fos, Zfp619, Mrps31, Atad3a,
Cyrib, Hnrnpf, Ttc32, Ppat, Paics, Ndufv2, Nek4, Sumo3, Rfc5, Klhdc4, Cd164, Stil, Ascc1, Anapc16, Ybey, Mcm3ap, Mrpl44, Mmadhc, Fnta, Gmfb, Snrpa1, Atp5mj, Slc39a9, Erh, Dnajc11

Factor: Med26 (mediator complex subunit 26)
